GO term: alcohol oxidase activity
Species: Dictyostelium discoideum
Database: Gene Ontology annotations
Description: Catalysis of the reaction: a primary alcohol + O2 = an aldehyde + H2O2.
Identifier: GO:0047639
Parent terms: is a oxidoreductase activity, acting on the CH-OH group of donors, oxygen as acceptor
Aspect: molecular function
Evidence codes: IEA electronic annotation

Genes annotated directly (1):
- hao (hydroxyacid oxidase): enables, IEA
